# Golgi vesicle budding (GO:0048194)

Organism: Mus musculus
Source: miEAA, GO Annotations indirect mature

microRNAs (13):
mmu-miR-181a-5p, mmu-miR-324-3p, mmu-miR-340-5p, mmu-miR-376c-3p, mmu-miR-466b-3p, mmu-miR-466c-3p, mmu-miR-466d-5p, mmu-miR-466i-5p, mmu-miR-466k, mmu-miR-466l-5p, mmu-miR-466p-3p, mmu-miR-881-3p, mmu-miR-9-5p
